# regulation of system process

Organism: Bos taurus
Source: Gene Ontology annotations
Aspect: biological process
Evidence codes: IEA electronic annotation

Any process that modulates the frequency, rate or extent of a system process, a multicellular organismal process carried out by any of the organs or tissues in an organ system.

Genes annotated directly (1):
- CORIN (corin, serine peptidase): involved in, IEA

Further genes annotated to more specific terms (234):
NMU NEUROG1 TENM4 HRH1 SPX NLGN2 MAPK8IP2 GBA1 ADRB1 OXTR CRY1 EDNRB CACNA1C EMP2 NKX3-1 GPER1 ADRA2A OR51E2 SLC8A3 PHOX2B SCN4B MTG1 EPB41 CRHR1 ADRA2C
TGFB2 TNNT1 INPP5K ADRB3 SMAD7 TMEM65 INHBA EDNRA LOC783879 IGF1 ACP3 ZFHX2 KCNMA1 FOXO3 CACNA2D1 HAND2 SLC9A1 P2RX4 RYR2 CHRNB4 EDN1 ACTN3 CACNB2 TACR2 TMEM161B
RNF10 ZNF488 SCN5A A0A3Q1M3R3 GJC1 CCL3 KCNQ1 TMEM25 TMEM108 MYLK ADRB2 NALF1 SCT CARTPT TBXA2R IGFBP5 JUP CBLN1 PIRT FGF10 PTPRO AQP1 HCRT DOCK5 APOE
CLDN15 TNFRSF21 AVPR2 AVPR1B ADRA1A C5H12orf57 PPP3CA FBXO32 SNTA1 MEF2A FGG MYH7 RNF220 INHBB NPVF SOD1 KCNJ2 CDK18 CAV3 MYOCD A0AAF6ZA83 WNK3 CXADR CHRM2 NPPA
GALR1 CSN1S1 GLRA1 HCN4 KCNK9 GDF9 SHANK1 MYOG AKAP6 FTO PLN CALHM5 GRP TMEM98 NR1H3 LMCD1 ADRA1D BMPR2 ACE PARP1 CTNNA3 TNNI3 CUX2 NOS1 TRPM4
DSC2 BMP10 GNAQ STRIT1 TNNI3K GRM1 SPP1 ZDHHC21 A0AAF6YHR7 ADORA1 DMPK PRKCA NOL3 SLC8A1 TNFRSF1A ITGB1 PDE9A DRD2 A0AAA9SBU1 SCN10A INS AVP F2R ITGA4 KBTBD13
MTPN ATP1B1 FKBP1B SCN2B HRH2 ATP1A2 KCNA5 F2RL1 S100A1 AGER ZC3H12A ADRA1B ADM GJA5 FABP5 MTG2 AVPR1A CLDN2 CALM2 OPRK1 TPPP CAMK2D PTGER3 GLRX3 DOCK4
ATP2B4 LOC112445968 SRF RNF207 ANXA6 GATA5 CRY2 AGTR1 MAG TNNT3 NALCN SRC CRH NOS3 UNC80 TSHZ3 CYP19A1 FKBP1A HTR1A SOAT2 EGR2 ADRA2B ATPSCKMT ADIPOQ LPCAT3
INHA CHRM3 ENPP7 SCN4A ANK2 PROK2 SCN3B ATP2A2 SVEP1 SCN1B AKAP9 NEUROD1 SLC1A1 TMEM100 TIFAB MYL2 EDN2 OXT RELN DSP EDN3 TFF2 GPR171 APLN GJA1
LRRK2 A0AAA9TJD5 ATP2A1 GH1 TNNT2 CAMK2G KCNJ5 NOTCH1 GRK2

Identifier: GO:0044057
Parent terms: is a regulation of multicellular organismal process
Regulates: regulates system process
Child terms with annotated genes: regulation of nervous system process (42); regulation of digestive system process (23); regulation of endocrine process (21); regulation of excretion (2); regulation of respiratory system process (5); regulation of muscle system process (100); regulation of renal system process (8); regulation of transport across blood-brain barrier (1); regulation of blood circulation (100)
